self proteolysis
Pseudomonas aeruginosa PAO1, Gene Ontology annotations

The hydrolysis of proteins into smaller polypeptides and/or amino acids by cleavage of their own peptide bonds.

Identifier: GO:0097264
Synonyms: self-proteolysis
Parent terms: is a proteolysis
Aspect: biological process
Evidence codes: IDA direct assay

Genes annotated directly (1):
- PA2783 (hypothetical protein): involved in, IDA PMID:25488299
